Organism: Homo sapiens
Source: DisGeNET, curated associations
Class: Disease or Syndrome

Associated genes (6):
- MUSK (muscle associated receptor tyrosine kinase): score 0.31; CTD; 2 papers
- FAS (Fas cell surface death receptor): score 0.30; CTD; 1 papers
- CFB (complement factor B): score 0.30; CTD; 1 papers
- HLA-B (major histocompatibility complex, class I, B): score 0.30; CTD; 2 papers
- HLA-DPB1 (major histocompatibility complex, class II, DP beta 1): score 0.30; CTD; 1 papers
- POMC (proopiomelanocortin): score 0.30; CTD; 1 papers

Disease: Myasthenia Gravis, Generalized
UMLS: C0751339
